Gene list: Corpus callosum agenesis-intellectual disability-coloboma-micrognathia syndrome ORPHA:52055
Species: Homo sapiens
Database: Enrichr library Orphanet Augmented 2021
Set type: genes associated with a disease
Resource: http://www.orphadata.org/

Genes (101):
ARPC3, ATP5F1E, ATP5MG, ATP6V0E1, ATP6V1G1, ATRAID, BLOC1S1, BRK1, BTF3, CAMLG, CDC26, COMMD6, COX14, COX4I1, COX6B1, CWC15, DAD1, EAPP, EEF1B2, EIF3D, EIF3H, EIF3K, EIF3L, FAM32A, FAU,
GMPR2, GTF2B, HIGD2A, IGBP1, KGD4, MTIF3, NACA, NDUFA1, NDUFA12, NDUFB11, NOP10, NSA2, NSMCE1, OSER1, OST4, PFDN5, POLR2G, PPP6C, PSME1, PSMG2, PTRHD1, RAMAC, RNF113A, RNF181, RNF7,
RPL10, RPL10A, RPL11, RPL12, RPL13A, RPL19, RPL24, RPL27, RPL29, RPL30, RPL31, RPL32, RPL32P29, RPL34, RPL35A, RPL36AL, RPL39, RPL41, RPLP2, RPS10, RPS11, RPS12, RPS13, RPS14, RPS15A,
RPS23, RPS25, RPS27, RPS27A, RPS3A, RPS4X, RPS6, RTF2, SAP18, SF3B6, SMIM20, SMIM26, SNU13, SNW1, SNX6, SRP14, STN1, SUPT4H1, SVBP, SYF2, TOMM7, TPT1, UBA52, UBXN1, UXT,
ZMAT2
